Organism: Mus musculus
Source: RegNetwork

Targets (176):
Dok5, Cks1b, Dleu7, Ahsa2, Mif4gd, Rbm4b, Fam219a, Ern1, Nfe2l2, Zfp326, Alg5, Schip1, H2az2, Bahcc1, Amz2, Mid1, Ociad1, Mag, Rassf1, Sprr2d, Skida1, Tia1, Abcf3, Pde1a, Cadm2,
Zfp939, Armc8, Fbxl12, Tent5c, Zpld1, Itgb6, Tank, Slc6a4, Rab27b, Mageb4, Xpnpep1, Slc8a1, Ca2, Sh3glb2, Oat, Cfl2, A4galt, Plagl1, Nacc1, Col5a2, Lamtor1, Grik2, Lamtor5, Epb41l3, Bltp3b,
Mgp, Sprr2a1, Sh3bgrl, Nup98, Slc38a1, Pgm2l1, Sbds, Gje1, Bod1l, Sigmar1, Pus3, Hpgd, Adamts14, Foxn3, Tmem59, Clca1, Ntng1, Phyhipl, Psen2, Scai, Wtap, Aggf1, Camkk1, Ogt, Palmd,
Mocs1, Ccl1, Snca, Acat3, Tagap, Nhsl1, Cecr2, Ptchd1, Map1lc3a, Dnajc25, Eif3c, Gfra3, Kcna2, Chchd3, Crppa, Atp5mc3, Zmym2, Sprr2h, Coq5, Igsf5, Tac1, Ptp4a1, Cldn8, Aldh8a1, Mtmr4,
B4galt5, Uck2, Ark2n, Ccbe1, Psrc1, Ocstamp, Mia2, Insig1, Hnrnpa2b1, C77370, Thnsl1, Scnn1g, Aldob, Bend7, Fam133b, Zfp345, Skap2, Pomgnt2, Capsl, Hells, Fbxo42, Sat1, Psg17, Cngb3, Myef2,
Cd37, Uqcrfs1, Fga, Slc39a9, Setdb1, Tmod2, Esco1, Brwd1, Sp3, Cabs1, Plin2, Harbi1, Eif5, Ncoa6, Hsd3b5, Tgfbi, Actc1, Baz1a, Hnrnpa0, Kcnma1, Ints4, Mael, Dot1l, Rpl37, Pde3a,
D630008O14Rik, Gm4787, Pithd1, Zbtb37, Lrp12, Sarnp, Tatdn2, Crabp1, Bpifb2, Efr3a, Sla2, Patj, Rpp30, Mff, Tmc1, Herc4, Mtmr3, Uevld, Usp37, Dab2, Slc7a11, Slc39a10, Snapc3, D730002M21Rik, Nek5,
Pacrgl

Regulator: mmu-miR-468-3p
